Organism: Homo sapiens
Source: Harmonizome dataset CCLE Cell Line Gene Expression Profiles
Set type: cell line
Association: gene-cell line associations by differential expression of gene across cell lines
Measurement: gene expression by microarray

High expression (692):
MS4A2, OSM, LOC728084, ENTHD1, FGF17, ENPP3, MS4A3, PRKCB, ADAMTS14, OSCAR, SENP7, LEPR, TBPL1, DIAPH1, GTPBP2, TUBAL3, ST3GAL2, ELP3, IK, NUDT4, LAPTM5, GAB2, SNAP23, AGPAT5, PIM1,
TESPA1, RNF111, N4BP2L1, HSPA6, IL23R, DMTN, TPSG1, MEX3B, HEPH, STAT5B, NEO1, CRADD, DDO, HBE1, RANBP9, MTREX, DCP1A, STXBP5, FHL3, SREK1IP1, ESYT1, PCNP, WT1-AS, ZUP1, SENP6,
CECR2, GOLGA8A, PCMT1, EIF3D, ORC3, ACSM1, HSPA8, ADAT2, PPDPFL, GMPR, PPHLN1, TPSAB1, LATS1, ZBTB11, HMBS, EMID1, TESMIN, ANK1, USP44, SLC6A19, H2BC8, EIF1, UTF1, FAM162B, NFATC3,
CYP7A1, LOC401320, FCGR2B, CHAC1, CST9L, SACK1A, RNF130, ERMARD, LAT, PICALM, SLU7, TMEM154, FRG1, TMEM242, SNX5, CLINT1, MED23, EIF3J, TEX30, LCP2, CSF2RB, ATP6V0A2, BSDC1, KPNA5, EIF2S3,
CDT1, RTN3, NFE2, MCPH1, CISH, WARS1, UBAC1, CBFA2T3, CD69, ANKRD55, RHAG, BIN2, CATSPER2, TBX18, NLK, STK11, CEP120, ESR2, TENT2, TAS2R5, PDIK1L, DHRS11, ARHGEF2, EEF1A1, STAT5A,
H2BC3, KATNA1, GLP1R, MTO1, SCAND3, R3HDM4, FUT1, KDM6A, RACK1, CCNG1, EPS15, KSR1, MAGEB18, CHD5, FAM114A2, VPS37A, SCAF8, TRAPPC11, RPS14, CYSLTR2, SLC11A1, BBS12, BTAF1, CD164, SCYL2,
MOB3B, SEPTIN8, THG1L, LARS1, FBXO30, TBP, PIBF1, SAMSN1, ZNF311, MLC1, SCARNA17, THEMIS2, ITGA2B, CLCA1, EIF3H, APLNR, IMPG2, CNOT8, MED13, OTUD5, MAN2A2, SOCS2, TCN1, CCPG1, H2AC17,
ATF7IP2, ACSM3, DDIT4, UBE2B, ISM1, TXLNG, DIMT1, RFESD, RAB9BP1, AP1S2, TMC6, AQR, PPP1R12A, DCTN4, HHEX, ZNF563, LEPROTL1, ZNF276, COLGALT2, EIF2A, PLA2G6, TLR8-AS1, CATSPER1, SIGLEC6, CPED1,
CRISP2, C6orf163, LOC100507501, COLQ, SLC12A6, OSBP, RRN3P2, GFI1B, VAPA, SYCP2L, PRR9, KIF21B, MRPL16, SPG11, VCPIP1, EPB41L4A-AS1, KDM3B, ERI1, DOK2, PPIL4, CR1, KCNK5, ATP2A3, H3C4, SLC25A6,
USP45, PSTPIP2, MORC3, NMD3, HDC, FERMT3, HMBOX1, UBR2, TXNIP, ABHD5, LEO1, NIPBL, INTS9, ATP7B, TRMT10C, MAP3K7, TM6SF1, NATD1, ITGB1BP2, CDK8, CEP20, FNIP1, TREML2, RSL24D1, CFAP107,
N4BP2L2-IT2, EIF3A, MINPP1, GPR34, CHD1, RPL4, TRDN, ZSCAN29, FAU, NKAPD1, GGNBP2, DNAJC12, MUS81, LOC100506374, SLC39A3, SLC13A3, EIF3E, APOC1, FBXO7, GATA1, GATA2, CCDC174, FAN1, APOBR, FOXB1,
LOC283588, BLOC1S6, CR1L, FAM216A, BCL2L13, CFAP161, ATXN2L, H2BC10, PKLR, IFNK, HCG11, HSH2D, BTF3, PTPRH, PDCD6IP, LOC100506844, HBG2, LOC153684, LPAR5, CCDC28A, EXOC6, PPBP, FAM76B, PLCL1, ZRSR2,
ZNF670, RPS6KC1, NBR1, FAM13A-AS1, MPIG6B, ST3GAL4, KLF1, RIOK2, FPR3, IBTK, CDC5L, RCOR1, LOC286367, NUP43, ARHGEF6, LPAL2, PIK3CB, CPPED1, FAM117A, AKAP17A, NSMAF, ZNF391, LDB1, P2RX7, STAR,
WT1, PHF3, LETMD1, SNHG32, SPTLC2, PRICKLE1, WBP4, SELP, SYF2, SARS1, AFP, PHF1, TRIB3, SUSD1, GAB3, PRG2, DNAJC7, ARL15, AMHR2, CTH, PNPLA1, THAP1, NLRP12, ZNF197, ST6GALNAC1,
SYNE3, BTNL2, MIER2, MIIP, CNOT10, ZNF207, MTMR3, IQSEC1, MSN, BLVRA, LOC100506405, WAC, TMEM68, GBGT1, RAD17, TBC1D20, TPST2, VPS36, VWA5A, FAM89A, SPX, ZFC3H1, LOC100507311, LOC100130992, PHF7,
CLEC1B, NTRK1, TIGD6, TFR2, IL3RA, P2RY13, RICTOR, LOC401134, ZFAND3, GIPC3, FYRD1, ICAM5, ZNF175, IL40, MAK16, TAL1, PDCD2, PLVAP, KRT2, LOC643201, CDC40, PPWD1, TXN2, ATP6V1B2, LDHAL6B,
PRF1, AARS1, HSPA9, GLUL, INO80, KIF2A, YOD1, GYS2, CCL23, CFP, DDX59, VWDE, C11orf24, JUND, MS4A6A, CCNDBP1, HPSE2, TUBB1, BACH1, LOC100506882, RYBP, ZNF451, TPT1-AS1, KDM5C, CREBRF,
RAD50, CLNS1A, WAPL, LOC339975, TBXA2R, PPARD, ADCY10, SCN4A, SNW1, NFKBIL1, C2CD2L, RFT1, EPB42, HSF2, ROBO2, ASMTL, SNX14, BRD8, GYPA, MCTP2, ZNF34, PIK3CA, ANKRD49, CAMLG, MPST,
CRYBA4, OGFOD2, HPS1, ZCCHC9, ICAM4, SNHG1, CEP85, LOC286149, CD33, CWC22, MAN1A1, ZNF420, CBS, VPS11, EQTN, SIGLEC5, TRPC4AP, C8orf44, ASH2L, DPF2, RAPGEF6, USP24, JARID2, ZNF77, FBXL20,
SNX9, MYO18B, CA1, HEMGN, H4C2, ERVFRD-1, RPL3, RUNX1, WNT11, MTSS1, SLC25A21, EEF2, RMND1, PJA2, CST7, RAB6B, MTFR2, PRKAA1, TBC1D15, LOC731424, INPP5J, CCT8, GP6, RPF2, TNKS,
UBASH3A, FCER1A, IGF1, RBM34, SUCNR1, NOP53, MKS1, ARG2, MXD1, LINC02693, PPP2R2D, UBE2D3, ATM, CMAS, SIRT5, CMPK1, CALCOCO2, ZBTB48, CACNA2D4, SLC18A2, TMEM91, CKM, SPN, MED17, MTHFR,
PTGIR, VEGFA, OR2B6, RRN3, MADD, RPL14, NADSYN1, IMPA1, GJA4, H4C1, ALAS2, CPA3, CSNK2A2, ZSCAN9, TMEM161B, HBBP1, CENPQ, APOL4, KEL, LDB2, ZBTB22, ZNF852, DDX5, TOP1MT, LYL1,
PLXNA1, TPP2, MRE11, GRIK5, CELF2, CLIC2, MYLK4, USP35, CASS4, SPATC1, MAN2C1, STX11, ATP6AP1L, ARFGEF1, DECR1, SMAP2, LINC01590, ZCCHC10, POC5, NBR2, BRCA1, ZNF518B, SOS1, GYPE, YPEL4,
MYL4, BRWD1, LTC4S, TRAPPC10, CD80, GART, MGC16275, EPCIP-AS1, RNF24, ZNF100, HNRNPA1, MBOAT7, CTCFL, TBK1, RPS3, CCNH, KLHDC8B, ZNF830, IKZF4, KLRB1, LOC644794, CEP164, PLCB2, NUP153, ZNF346,
ZNF589, SLC45A3, MYO16, RAB6A, GCSAML, TCF15, TRDC, ITGAM, TIPE2, ANKRD27, DMXL1, ABCC4, LENG1, LMBR1L, ADPRM, CES5A, QTGAL, LYPLA1, ADGRE2, SNX16, PARD3B, HPGDS, MFAP1, HEATR6, AKAP8L,
GFOD1, MRPS30, MRPL45, MOV10L1, CDC14A, SLC9B1, SUZ12, LOC100506548, RPL38, MAD2L1BP, MBNL2, H1-2, PPOX, H2BC6, SLC10A7, PTPN7, KCNK6, ZHX1, TRPM4, H2BC9, ZNF692, GCM2, SART1, ITGAX, PCA3,
LENG8, IL10RA, HMGXB3, NARS2, RXFP1, PHACTR4, MAP2K5, DDIT3, LGALS9, HOOK3, MAT2B, ZNF792, STON2, ZDHHC14, NIPSNAP3B, ATF6, H3C7, SPTBN2, UBR1, CA13, PTGER3, SAMD13, DCTN6, ZNF292, FRAT1,
SMAP1, ATP6V0A1, WRN, GCAT, ZNF442, HEMK1, ZNF333, APBA2, ZNF766, CDK19, LOC100130964, MPP1, PEX7, TAB2, DPH5, ADHFE1, RNF138

Low expression (313):
PGM1, KCNH6, HILPDA, CETN2, ALAD, COPS9, KIAA1671, TRUB2, AKTIP, SWI5, COMMD9, ARPC1A, FBXL18, MALSU1, PGRMC1, CDK5, PDZD11, NDUFB2, ALDH9A1, MFF, KCNE1, NSDHL, DBI, PGK1, POMT2,
UNC119B, FBXO44, PRDX4, DMXL2, TRMT61B, HRAS, MGST3, MRPL33, TSLIG3A, YKT6, RAB1A, HUS1, CCNQ, ANKS1B, SPTBN1, NLRP3, POP7, TOMM5, NDUFC1, ARF5, PMVK, MDH1, FTHL17, COQ4, RASAL2,
SLC27A4, PLCG1, ASB6, RPL10, FAM216B, CRELD2, NDUFB3, ARPC5L, DPY30, AGO1, SPTAN1, VCF2, SUCLG1, ATRAID, COPS8, MED31, GUK1, ASB4, TMED4, MORN2, CHMP4B, DESI2, OR2J2, GPN1, XIRP2,
CNOT9, NDUFB7, C1orf122, AOPEP, DOLK, DTYMK, GLTP, HMGB3P1, ABITRAM, SHD, C10orf62, NDUFS1, PDHA1, COPS6, FBXO21, RABAC1, LRRC1, ADAMTS20, GPAM, TIGAR, KLHL25, ISCA1, ALG14, ZBTB20-AS1, PAQR7,
NDUFA8, CCNYL1, MAPK3, ADGRG7, EMC8, BRI3, CAMK2D, MRPS17, TTYH3, MYBL1, PDE6D, HEXIM2, ATP5MF, ADCK2, MAGEC3, POLR2L, RNASEH1, TRIM48, PACS1, KCNA2, DCAF12L1, CRCP, SCAMP4, TRAJ41, KRT9,
COXFA4, NDUFB6, SBF2, RBKS, SAR1A, RPGRIP1L, LRRC8A, ZDHHC12, DIAPH2, PRADC1, TXN, SLC39A1, PSENEN, SCAND1, DZANK1, IFT22, C2orf76, LRMDA, TRIM32, ARF3, ADPRHL1, IRAK1, PROC, CMA1, HSD17B10,
IFT56, ALPK3, ITGAE, CSTPP1, DAB2IP, NDUFAF8, LINC00543, PCYOX1, CMC4, ATP6V0E2, PIERCE1, MANBAL, SEC61G, SLCO2A1, ADRA2C, TXNDC17, SPIN1, SEC61B, NEK6, YAE1, ACTR1B, MAPKAP1, SLC39A6, FBXL14, CDR2,
LSAMP-AS1, SMYD5, SLC25A12, ARHGAP32, MAGED2, LOC285692, GOLGA2, RASL11B, LOC100506371, LINC00242, MRPL17, BRMS1L, TSR3, HACL2, TEX261, WDR38, APBB2, ERGIC1, SNX21, WFS1, RIPOR1, BRCC3, PARD3, WDR77, ZFHX3,
HRG, SLC32A1, SLC31A1, NUDT1, KRT3, BPGM, ITCH, SLC35E3, BNIPL, ARFIP2, CENPI, RAC1, POLR2J, GSC2, CHAD, ARMC9, PPP1R17, ATP6V1D, DTX1, SLC25A51, B3GNT1, ARHGAP23, TMEM14A, RNFT2, GPR26,
LINC00299, RAB3A, PEX5L, NPDC1, CFAP69, CHLSN, NDUFA1, C1GALT1C1, MRPL19, LOC100505635, LRTOMT, RBBP9, GRAP, FAM168B, MRPS11, DNAJC10, KCNN2, SIVA1, SNX13, PODXL, FBXO3, GPER1, VAPB, UBTD1, DERL2,
TAF6, ASAP2, DEFB123, URGCP, ATMIN, GCFC2, C7orf25, TTC39C, GEMIN6, EPN3, NOXO1, COX14, BBOF1, PTPA, BEST2, DYNC1H1, CYP51A1, TPI1, LIMK1, CTNNB1, HTATSF1, SLC35F5, HOXC11, POR, UBTD2,
SOD3, CCDC107, FAM220A, ARL1, CACNB3, CHCHD2, LSS, SNX8, COMTD1, DRD3, IAH1, LYPD3, TPGS2, TTC23L, AKR7A2, THAP4, ANKRD52, PDZRN4, ELAVL4, FOLR1, AP1S1, ZNF560, TIMCC, RETREG2, OAZ2,
DHRS1, FAHD1, ANXA2P3, SLC41A2, MORN5, DPM3, CNPY2, FAM107B, FTSJ1, SLC49A4, RHBDL2, ALDH3A2, TLE1

Gene list: LAMA84
Human chronic myeloid leukemia in blast crisis; established from the peripheral blood of a 29-year-old woman with chronic myeloid leukemia. (BRENDA Tissue and Enzyme Source Ontology, BTO_0004465)
